Gene set: MP_ABSENT_KIDNEY
Species: Mus musculus
Database: MSigDB 2026.2.Mm, Mammalian Phenotype Ontology
Description: absence of the two excretory organs that filter wastes (especially urea) from the blood and excrete them and water in urine
Exact source: MP:0000520

Members (53):
- Acvr2b (activin receptor IIB)
- Agtr2 (angiotensin II receptor, type 2)
- Amer1 (APC membrane recruitment 1)
- Axin1 (axin 1)
- Ctnnbip1 (catenin beta interacting protein 1)
- Dact1 (dishevelled-binding antagonist of beta-catenin 1)
- Dync2h1 (dynein cytoplasmic 2 heavy chain 1)
- Emx2 (empty spiracles homeobox 2)
- Etv4 (ets variant 4)
- Eya1 (EYA transcriptional coactivator and phosphatase 1)
- Fgfrl1 (fibroblast growth factor receptor-like 1)
- Fmn1 (formin 1)
- Fras1 (Fraser extracellular matrix complex subunit 1)
- Frem1 (Fras1 related extracellular matrix protein 1)
- Frem2 (Fras1 related extracellular matrix protein 2)
- Gdf11 (growth differentiation factor 11)
- Gdnf (glial cell line derived neurotrophic factor)
- Gfra1 (glial cell line derived neurotrophic factor family receptor alpha 1)
- Glce (glucuronyl C5-epimerase)
- Greb1l (growth regulation by estrogen in breast cancer-like)
- Grem1 (gremlin 1, DAN family BMP antagonist)
- Grip1 (glutamate receptor interacting protein 1)
- H13 (histocompatibility 13)
- Hs2st1 (heparan sulfate 2-O-sulfotransferase 1)
- Ilk (integrin linked kinase)
- Itga8 (integrin alpha 8)
- Kif26b (kinesin family member 26B)
- Lama5 (laminin, alpha 5)
- Lamc1 (laminin, gamma 1)
- Lcmt1 (leucine carboxyl methyltransferase 1)
- Lhx1 (LIM homeobox protein 1)
- Lrp4 (low density lipoprotein receptor-related protein 4)
- Maz (MYC-associated zinc finger protein (purine-binding transcription factor))
- Mybphl (myosin binding protein H-like)
- Nfia (nuclear factor I/A)
- Npnt (nephronectin)
- Parva (parvin, alpha)
- Pax2 (paired box 2)
- Pcsk5 (proprotein convertase subtilisin/kexin type 5)
- Pds5a (PDS5 cohesin associated factor A)
- Plxnd1 (plexin D1)
- Rere (arginine glutamic acid dipeptide (RE) repeats)
- Ret (ret proto-oncogene)
- Rspo2 (R-spondin 2)
- Sall1 (spalt like transcription factor 1)
- Sc5d (sterol-C5-desaturase)
- Six1 (sine oculis-related homeobox 1)
- Slit3 (slit guidance ligand 3)
- Smg9 (SMG9 nonsense mediated mRNA decay factor)
- Tcf7l2 (transcription factor 7 like 2, T cell specific, HMG box)
- Tgfb2 (transforming growth factor, beta 2)
- Unk (unkempt family zinc finger)
- Wnt4 (WNT family member 4)
